ALENDRONATE SODIUM
Homo sapiens, DSigDB

Evidence: text mining of abstracts

Genes named with it (25):
- BEST1 (bestrophin 1): PMID 22057815, 24442539, 21927922, 20222106, 21774365, 23937037
- BTF3P11 (basic transcription factor 3 pseudogene 11): PMID 23268391, 21327765, 21462317, 23888411, 22703029, 22387856
- CD40LG (CD40 ligand): PMID 24826838, 24353873, 23486186, 23636419, 24854462, 23742139
- CEACAM1 (CEA cell adhesion molecule 1): PMID 23403498, 20946210, 21809636, 24749402, 23906022, 24796785
- CFDP1 (chromatin remodeling protein CFDP1): PMID 24796785, 24784023, 19594293, 21499877, 19855926, 23043189
- CXXC1 (CXXC finger protein 1): PMID 24749402, 22387856, 23974861, 20213600, 22180568, 21888898
- CYREN (cell cycle regulator of NHEJ): PMID 19557424, 22998531, 20096815, 21409252, 20376625, 23672934
- ESR1 (estrogen receptor 1): PMID 20567009, 20080842, 22370309, 23417569, 22356102, 21175240
- FES (FES proto-oncogene, tyrosine kinase): PMID 24033429, 23906022, 21186792, 22278941, 23435531, 22849378
- GJA1 (gap junction protein alpha 1): PMID 22230328, 22750450, 22750450, 24698731, 21665377
- IL1B (interleukin 1 beta): PMID 20206266, 21667041, 20174853, 20174853, 21351610, 21351610
- IL6 (interleukin 6): PMID 22847941, 20808669, 22644323, 21464945, 23511701, 23511701
- IRF6 (interferon regulatory factor 6): PMID 21667041, 23278592, 20304105, 20701670, 20804833
- LEP (leptin): PMID 20184866, 21994958, 21971209, 23731039, 21464945
- MMP13 (matrix metallopeptidase 13): PMID 21305336, 23649954, 23325540, 21462250, 24811289, 23291609
- PLXNA3 (plexin A3): PMID 23612793, 21909729, 23024190, 24651624, 21440762
- PTH (parathyroid hormone): PMID 21515436, 21964961, 21448918, 22842667, 23963454, 22022584
- SOST (sclerostin): PMID 22174402, 22842667, 23963454, 24382002, 21733832, 23723112
- TCP1 (t-complex 1): PMID 24354584, 24515577, 20728871, 19757416, 24095226, 24081731
- TNF (tumor necrosis factor): PMID 22101722, 22847941, 19821528, 20808669, 22644323, 23261498
- TNFRSF11A (TNF receptor superfamily member 11a): PMID 22688622, 23543450, 21052563, 22440513, 23636419, 24014458
- TNFSF11 (TNF superfamily member 11): PMID 20558734, 21327765, 20858557, 19949772, 20533525, 19594293
- TRAPPC9 (trafficking protein particle complex subunit 9): PMID 23937037, 20200940, 22703029, 24096963, 20392222
- VDR (vitamin D receptor): PMID 21651652, 21651652, 20444423, 24573387, 22885424
- VEGFA (vascular endothelial growth factor A): PMID 20432372, 20848442, 21462250, 21548868, 23766431, 23392871
